GO term: symmetric cell division
Species: Mus musculus
Database: Gene Ontology annotations
Description: Cell division in which both daughter cells are of the same type.
Identifier: GO:0098725
Parent terms: is a cell division
Aspect: biological process
Evidence codes: IMP mutant phenotype

Genes annotated directly (1):
- Sapcd2 (suppressor APC domain containing 2): involved in, IMP PMID:26766442
